SYF2
Homo sapiens, Harmonizome dataset Pathway Commons Protein-Protein Interactions

SYF2 pre-mRNA-splicing factor. This gene encodes a nuclear protein that interacts with cyclin D-type binding-protein 1, which is thought to be a cell cycle regulator at the G1/S transition. Alternate transcriptional splice variants, encoding different isoforms, have been characterized. [provided by RefSeq, Jul 2008] (NCBI Entrez Gene Database, 25949)

Link: http://www.ncbi.nlm.nih.gov/gene/25949
Set type: interacting protein
Association: protein-protein associations from low-throughput or high-throughput protein-protein interaction data
Measurement: association by data aggregation

Genes (63):
AAR2, APP, AQR, BCAS2, C9orf78, CASP3, CASP6, CASP8, CCDC12, CCNDBP1, CD2BP2, CDC40, CDC5L, CRNKL1, CWC15, DDX23, DHX15, DHX35, DHX38, EAPP, ECD, EFTUD2, HNF4A, HOMER1, HOMER3,
ISY1, LSM4, MCM3, NAA38, NCDN, NRF1, PAXBP1, PLRG1, PPIE, PPIH, PPIL1, PRPF19, PRPF31, PRPF6, PRPF8, RSRC1, RUVBL1, RUVBL2, SAAL1, SART1, SNRNP200, SNRNP27, SNRNP40, SNRPB, SNRPD1,
SNRPD2, SNRPD3, SNRPE, SNRPG, SNU13, SNW1, TFIP11, TSSC4, TTC27, UBC, USP39, XAB2, ZNHIT2
